# GGCCCGC

Organism: Gallus gallus
Source: miEAA, miRBase Seed family mature

microRNAs (1):
gga-miR-12226-3p
